Compounds and their targets, Probes & Drugs
Organism: Homo sapiens
Each line gives the genes, then the name.

BTK (covalent; biochemical pActivity 6.22; cellular pActivity 6.22) -> PD137208
BTK (covalent; biochemical pActivity 6.23) -> PD235091
BTK (covalent; biochemical pActivity 6.24; cellular pActivity 6.24) -> PD224905
BTK (covalent; biochemical pActivity 6.3) -> PD137743
BTK (covalent; biochemical pActivity 6.34; cellular pActivity 6.34) -> PD235260
BTK (covalent; biochemical pActivity 6.37) -> PD137704
BTK (covalent; biochemical pActivity 6.44; cellular pActivity 6.44) -> PD137221
BTK (covalent; biochemical pActivity 6.45; cellular pActivity 6.45) -> PD235262
BTK (covalent; biochemical pActivity 6.47) -> PD224459
BTK (covalent; biochemical pActivity 6.5) -> PD136933
BTK (covalent; biochemical pActivity 6.5) -> PD225072
BTK (covalent; biochemical pActivity 6.54; cellular pActivity 6.54) -> PD169917
BTK (covalent; biochemical pActivity 6.55; cellular pActivity 6.55) -> PD137217
BTK (covalent; biochemical pActivity 6.56; cellular pActivity 6.56) -> PD137201
BTK (covalent; biochemical pActivity 6.57) -> PD225079
BTK (covalent; biochemical pActivity 6.57; cellular pActivity 5.7) -> PD137985
BTK (covalent; biochemical pActivity 6.58) -> PD136934
BTK (covalent; biochemical pActivity 6.61; cellular pActivity 6.61) -> PD137374
BTK (covalent; biochemical pActivity 6.64; cellular pActivity 6.64) -> PD137228
BTK (covalent; biochemical pActivity 6.65) -> PD137112
BTK (covalent; biochemical pActivity 6.65; cellular pActivity 6.65) -> PD224857
BTK (covalent; biochemical pActivity 6.65; cellular pActivity 6.65); TEC (biochemical pActivity 6.62); EGFR (biochemical pActivity 6.57) -> PD235451
BTK (covalent; biochemical pActivity 6.66) -> PD224434
BTK (covalent; biochemical pActivity 6.66) -> PD234696
BTK (covalent; biochemical pActivity 6.68) -> PD139107
BTK (covalent; biochemical pActivity 6.68; cellular pActivity 6.68) -> PD137207
BTK (covalent; biochemical pActivity 6.68; cellular pActivity 6.68) -> PD224909
BTK (covalent; biochemical pActivity 6.68; cellular pActivity 6.68) -> PD235264
BTK (covalent; biochemical pActivity 6.71; cellular pActivity 6.71) -> PD137202
BTK (covalent; biochemical pActivity 6.73; cellular pActivity 6.73) -> PD137372
BTK (covalent; biochemical pActivity 6.74) -> PD137737
BTK (covalent; biochemical pActivity 6.75; cellular pActivity 6.75) -> PD224849
BTK (covalent; biochemical pActivity 6.75; cellular pActivity 6.75) -> PD224862
BTK (covalent; biochemical pActivity 6.8) -> PD169911
BTK (covalent; biochemical pActivity 6.81) -> PD235094
BTK (covalent; biochemical pActivity 6.82) -> PD169856
BTK (covalent; biochemical pActivity 6.82; cellular pActivity 6.82) -> PD169867
BTK (covalent; biochemical pActivity 6.84) -> PD169971
BTK (covalent; biochemical pActivity 6.84; cellular pActivity 6.84) -> PD235266
BTK (covalent; biochemical pActivity 6.84; cellular pActivity 6.84); EGFR (biochemical pActivity 7.0); TEC (biochemical pActivity 7.2) -> PD235452
